# Class f gpcrs (GPCR-F)

Organism: Drosophila melanogaster
Source: FlyBase gene groups

Frizzled-type receptors (FZ) (4):
fz, fz2, fz3, fz4

Smoothened-type receptors (SMO) (1):
smo

Identifier: FBgg0000054
Parent terms: subgroup of G protein coupled receptors (GPCR)
Child terms with annotated genes: Frizzled-type receptors (FZ) (4); Smoothened-type receptors (SMO) (1)
